Thermococcus gammatolerans EJ3: curated Gene Ontology annotations
Source: UniProt-GOA
Evidence codes: ISS sequence or structural similarity

glycerol metabolic process (biological process, GO:0006071)
- glpK (Glycerol kinase): involved in, ISS

cytoplasm (cellular component, GO:0005737)
- ogt (Methylated-DNA--protein-cysteine methyltransferase): located in, ISS

proteasome core complex, alpha-subunit complex (cellular component, GO:0019773)
- psmA (Proteasome subunit alpha): part of, ISS

glycerol kinase activity (molecular function, GO:0004370)
- glpK: enables, ISS

glycine-tRNA ligase activity (molecular function, GO:0004820)
- glyS (Glycine--tRNA ligase): enables, ISS

methylated-DNA-[protein]-cysteine S-methyltransferase activity (molecular function, GO:0003908)
- ogt: enables, ISS

protein dimerization activity (molecular function, GO:0046983)
- glyS: enables, ISS
